Organism: Homo sapiens
Source: Enrichr library DSigDB
Set type: genes related to a drug: targets, kinase assay hits, perturbation signatures and literature links
Resource: http://tanlab.ucdenver.edu/DSigDB/DSigDBv1.0/

Genes (44):
PLA2G1B, USP1, FASN, PLK1, BAZ2B, ALOX5, BLM, SAE1, POLI, POLK, CYP2C9, PTGS2, POLH, CRHBP, SLC12A5, DRD2, USP2, MCL1, ALOX15, UBE2I, SMAD3, CFTR, CYP3A4, CRHR2, MC4R,
CYP1A2, RGS4, GLP1R, ATG4B, GMNN, IDH1, KCNQ1, UBA2, POLB, MRGPRX1, NOD1, KAT2A, KCNH2, DRD1, HSD17B10, ALOX5AP, APEX1, WRN, PTGES

Gene set: 3-[3-butylsulfanyl-1-[(4-chlorophenyl)methyl]-5-propan-2-ylindol-2-yl]-2,2-dimethylpropanoic acid TTD 00000826
